Gene group: Myosin heavy chains, class XV (MYO15)
Species: Homo sapiens
Database: HGNC gene groups
Identifier: HGNC group 1105
Parent terms: subgroup of Myosin heavy chains

Members (2):
- MYO15A (myosin XVA)
- MYO15B (myosin XVB)
